Organism: Homo sapiens
Source: Harmonizome dataset DisGeNET Gene-Disease Associations
Set type: disease
Association: gene-disease associations curated from genetic association studies
Measurement: genetic association by data aggregation from genome-wide association and other genetic association studies

Genes (16):
- ALPL (alkaline phosphatase, biomineralization associated)
- BGLAP (bone gamma-carboxyglutamate protein)
- BUD13 (BUD13 spliceosome associated protein)
- DOCK7 (dedicator of cytokinesis 7)
- FGF3 (fibroblast growth factor 3)
- FGFR1 (fibroblast growth factor receptor 1)
- FGFR2 (fibroblast growth factor receptor 2)
- FGFR3 (fibroblast growth factor receptor 3)
- GALNT2 (polypeptide N-acetylgalactosaminyltransferase 2)
- GH1 (growth hormone 1)
- IGF1 (insulin like growth factor 1)
- LDLR (low density lipoprotein receptor)
- NPPC (natriuretic peptide C)
- PCSK9 (proprotein convertase subtilisin/kexin type 9)
- SHOX (SHOX homeobox)
- ZPR1 (ZPR1 zinc finger)

Gene list: Hypochondroplasia (Disorder)
Link: https://www.disgenet.org/browser/0/1/0/C0410529
